# tRNA methyltransferase activity (GO:0008175)

Organism: Caenorhabditis elegans
Source: WormEnrichr library Coexpression Predicted GO Molecular Function 2018
Set type: genes predicted for the term from their co-expression with genes already linked to it

Genes (160):
aap-1, aars-2, acl-11, acl-6, air-2, aka-1, algn-9, apc-1, ari-2, atl-1, C17G10.1, C39B5.6, C47E12.2, C56C10.9, cdk-11.1, cep-1, clk-2, cps-6, cua-1, cyk-3, ddb-1, depd-5, dis-3, drh-3, drp-1,
eat-3, ego-1, eif-2Bepsilon, eif-3.C, elpc-1, elpc-4, eri-1, erl-1, exo-1, exos-3, F23H11.2, F25B4.7, F45G2.9, F46F11.1, F52C6.3, F55A11.4, F56D2.2, fan-1, fars-1, fbxl-3, fcd-2, fdps-1, figl-1, fzo-1, gex-4,
gly-14, gmps-1, gop-1, got-2.1, gpap-1, gtf-2H3, haf-3, him-1, him-3, hmgr-1, hpr-17, hpr-9, iars-1, iars-2, ikke-1, ima-1, jmjd-1.2, K02F3.12, lars-1, lars-2, let-363, let-716, met-2, mics-1, mog-7,
mppb-1, mre-11, mrpl-18, msh-2, msh-5, msh-6, mtk-1, mtm-1, mut-7, nfx-1, nish-1, nmy-2, nol-9, nsun-5, ocrl-1, osm-3, oxy-4, parg-1, parn-1, pas-2, pcs-1, pgap-1, phka-1, pik-1, pmr-1,
polq-1, prde-1, prg-1, prmt-5, rabs-5, rad-50, rbd-1, rbg-3, rde-1, rha-2, rin-1, rpc-1, rpoa-2, rpom-1, rrf-3, rtel-1, sart-3, scrt-1, sdha-2, sir-2.4, smrc-1, snpc-1.3, spo-11, suf-1, T05H10.1,
taf-11.3, taf-9, tag-151, tbc-9, tbcd-1, tbck-1, tdc-1, tgs-1, thoc-2, tif-1A, tim-1, toe-1, trr-1, ubh-4, ubr-4, usp-46, vars-1, vps-16, vps-26, vps-51, wago-1, wrn-1, xpa-1, xpg-1, xpo-3,
Y48B6A.10, Y52B11A.3, Y53C12B.1, Y54E10A.11, ythc-2, ZK1127.5, ZK973.1, znfx-1, zyg-11, zyg-9
